# ETS2 (ETS proto-oncogene 2, transcription factor)

Organism: Homo sapiens
Source: ChEA3 tissue library, retina
Content: genes co-expressed with the factor in samples of this tissue

Co-expressed genes (300):
STOM ADGRF4 MPZL2 C1orf116 KLK6 PRRG4 ZNF886P CPB1 IFITM3 IRF4 ST6GALNAC1 XXBAC-BPG118E17.10 SLC25A18P1 MMP27 BHLHE40 IFITM1 OR4A16 IFITM2 SRD5A2 SLC28A3 KLK5 KIAA0040 LGALS7 IGHV3-19 BOLA3P2
IRF6 GS1-410F4.5 POF1B CCDC69 TP63 MUC15 MPZL3 GBP2 CHI3L2 VCAM1 CLDN17 TRAPPC2P10 BARX2 SCEL CH17-212P11.5 PLA2G4A FAM20A PCK1 ELF1 TMPRSS4 TNFSF10 LCTL FOXC1 CD163 CD209
CYTH4 AP000867.14 PERP CRISPLD2 TGFBR3 MUC22 TNS4 LAD1 EMP1 CASP14 TRAV20 MUC21 GJA3 LYPD3 CMAHP CEACAM6 UPK1B DEFB104B EHF RP11-380D15.2 APOD BFSP1 YWHAEP7 FMO1 CNFN
CASP12 RGCC LYVE1 SCNN1A MARCO LGSN CERS3 CSTA IL1RN SLCO3A1 CLCA2 BFSP2 C1QTNF1 PLD1 PI3 CRYBA2 CRYBB2 CRYBA1 S100A14 MMP10 COL17A1 CRYBA4 NMRK1 CHI3L1 FGFBP1
CLEC2B MIP CRYGS KRT24 KRT5 CRYBB1 ESRP1 DSG3 HCAR3 MMP3 APOBEC3A CCL21 AEBP1 HSD11B1 ITGB6 TMEM204 CALML5 SERPINB3 MLANA TMEM114 HCAR2 FMO2 IGHV4-55 DCN FAT2
CRYBB3 S100A9 LMX1B GPR15LG ALOX5AP GJA8 RP11-244E17.1 GJB2 ST14 IRF2 DEFB4A CCL14 LEPR KRT14 AL031664.1 IFI16 LRG1 SP110 F5 SAA1 SLC52A3 TACSTD2 SCUBE1 CEACAM5 RASSF6
SULT2B1 TMEM100 SPINK5 BTBD16 MRC1 PLA2G2A APOL3 PTGS2 BCAS1 RP11-597M17.2 LGALS7B SAA2 OR4A12P KRT17 ALOX15B LIM2 S100A2 EMCN IL18RAP AQP5 FCER1G UGT1A3 CRNN ADH7 STEAP4
IGHV3OR16-8 IGHV1-45 ITGA6 IL15RA KLRF1 MYOC AQP7P5 TMPRSS11D GNA15 CLCA4 SLC34A2 OR7C1 LY6D TTC22 GJB5 POU5F1P7 KRT12 PRX SPRR2E OVOL1 AQP3 DEFB4B KLF5 SPRR2A SPRR3
KCTD12 SERPING1 IL20RB YWHAEP3 IGHV3-65 AC013461.1 KRT6C RIN2 TRBJ1-4 DEFB104A PTK6 UGT1A6 CRCT1 LAPTM5 TGFB3 SPRR1A SPRR1B KRT6A MUC16 CFB SPRR2D CASP4 IL33R SLC6A14 TGM1
DUOXA1 KRT16 CALML3 KRT6B DSP PARP9 STC1 RARRES1 IGHV1-58 ZFP36 SYT8 GALNT3 STYK1 FKBP5 FGD5 CRYGB CBLC AGR2 CLEC2A KRT16P4 MT1CP LIPM KRTDAP ACSL5 CD53
HLA-E XDH BCL2A1 CTC-518B2.8 VGLL1 GGT6 IVL RP11-483E23.5 EVPL RP11-96J19.1 AC007742.3 ELOCP26 ANGPTL7 KRT15 HP MS4A4A RP11-552J9.1 CCR1 ETNPPL KERA RNASEH2CP1 DMRTA2 PLSCR1 DKK2 PROM2
SUMO1P1 AL365273.1 EMILIN2 CXCL17 BLNK ADGRG2 LENEP RAP1A GRHL2 IFI44 CSF3 CLEC7A CAMP GJB6 SCNN1B UPK3BL1 CLDN8 CTSS ADI1 TMTC1 LY75 EMP2 BOC S100A8 GIMAP8
